Transcription factor: RELB (RELB proto-oncogene, NF-kB subunit)
Species: Homo sapiens
Database: ChEA3 tissue library, lymphatic
Content: genes co-expressed with the factor in samples of this tissue

Co-expressed genes (300):
EIF2B5, NFKB2, FBXW4, DNAJB2, WNT10A, DUOXA2, EEIG1, SLC6A16, GP1BA, ACRBP, CRYGS, S1PR2, CD84, RUBCN, VILL, R3HDM4, MED26, ZNF580, ZNF865, MARCHF9, BAX, PLEKHF2, WDR59, PARP3, NFATC2,
SETD1A, BCL2L12, ZBED10P, SAXO4, NFKBIE, HSF1, LILRB4, SKIC2, BRD7, UNK, TLK1, ASLP1, STAT5A, HSF5, VRTN, PABIR2, ZNF385A, ADAT3, ZRSR2, TNIP1, TAF4B, TNIP2, CRTC2, IL1B, PHF1,
RXRB, PAIP1P1, RPIA, F8A1, TRIM14, GH1, TRAV12-2, SMTNL1, ARRDC5, MAP3K14, FOXF1, GIT1, TRAF1, IGSF9B, SYNGR2, FAM89B, RP11-29H23.5, RP11-478C6.4, RNF44, IRF4, SH3KBP1, TRAV8-6, CD40, STIM2, NONOP2,
CT55, SAFB2, BASP1, CCL18, ZC3H12D, SLC22A9, CLN6, RP11-46H11.2, AL590762.11, RP11-253I19.4, AC107081.1, CTA-276O3.4, CYP2B7P, FITM1, MTCO2P2, CHST10, TNFAIP6, TTC21A, WIPF1, GS1-124K5.10, RP11-266I3.1, PANO1, POU5F1P6, CHAMP1, AC011742.3,
TCOF1, RP11-792A8.3, AKT2, NFKB1, AIP, RP3-453I5.2, ASB14, PLEK, RPS17P5, CSK, CYTH1, RP1-223H12.5, SLC25A19, SNN, USP36, RP3-342P20.2, AL132640.1, TRAV5, CH17-60O17.11, IGHVII-44-2D, CTD-2521M24.13, TPCN1, ZNF581, AC010522.1, UPF3AP3,
PIWIL2, PNPLA1, EPOP, AANAT, RP13-130D24.1, AL022397.1, GSDMB, NUDT1, RINL, ACIN1, GABBR1, RING1, CTLA4, UBA52, AMT, PLEKHG2, CTB-20D2.1, ZIK1P1, SPIB, AKR1B10P2, OR10AE1P, RAB7B, MYL12BP2, FTLP10, NFKBID,
DPF1, COX7CP1, USF2, UBE2CP2, PITPNC1, CTC-493P15.2, PRSS55, AC079248.1, DNAI3, CLCF1, BTBD2, BNIP3P27, INTS15, NUBP1, RPUSD1, EBAG9P1, PYGO2, DIAPH1, TATDN3, TRAF4, BICDL1, SNRPGP4, RP11-883G10.1, ZNF284, BBIP1,
PPIF, RPL7AP10, CSNK1D, GPR25, MTNR1B, ZFYVE19, AC008746.5, RP11-684B2.3, AMBN, RP11-491H9.4, CFAP206, RP11-417N10.5, IGKV1D-16, AC016894.1, DDB2, RP11-109M19.4, SDHDP2, KDM6B, RP4-673D20.5, RP11-142L1.3, FAM197Y6, STK17A, HLA-DMB, RP5-1073F15.1, FOXP3,
GJB2, WAS, CYCSP32, TBX4, AP000662.9, ACOD1, VAMP1, RPS6KA4, AC062016.2, C10orf55, FAM197Y8, NDUFA8P1, PNN, IFNA5, SMAD3, CXCL3, PXT1, OR52U1P, SF1, MTATP8P2, FAM228A, CTBP2P4, MIPEPP1, LIMD2, CPSF4,
RP11-77K12.7, CTB-10G5.1, MAP4K1, AKR1D1, RP11-428G5.7, KRT8P34, RTBDN, MGAT4EP, AL353662.1, RPL26P35, HMX3, FBRS, LMO1, CCDC62, RP11-544M22.3, RP11-807E13.2, SLC2A6, IL24, AP001258.5, KLF3P1, AC073657.1, RP11-383F6.1, MTERF4, HAUS7, CLEC9A,
MKI67P1, CARMIL2, RBBP8P1, IL18, DDX31, DHX37, TRAJ17, KDM7A, CTC-435M10.3, HNRNPD, RP11-378G13.2, RP11-30L15.4, IGKV3D-20, ABC13-47488600E17.1, SH2D6, AC006195.2, ZNF519P4, MYPOP, HMGN1P36, NECAP1, MCOLN2, LYSMD2, NKRF, ABCB11, CTD-2623N2.3,
TRAJ30, CHRNB3, INSL3, RP11-212D19.5, ZNF157, PSMD10P1, OR8S1, AARD, AL355480.2, BIRC3, CTBP2P6, RBMY2FP, U2AF1L4, CEP131, ZNF815P, PHF10, AC004953.1, CTD-2262B20.1, RASAL3, SUN3, ARFGEF2, PUS1, RP11-694I15.7, ATAT1, RP11-573M3.3
